Organism: Sus scrofa
Source: TISSUES (Jensen lab), experiments channel; confidence from 1 to 5 (part 3 of 3)
Aspect: BrendaTissueOBO

Genes annotated directly: confidence 1, Array, continued:
SHQ1, RLIM, TRIM4, LOC100621521, KCNJ11, CYP7B1, TCEANC2, DNAJC15, SNX14, CEBPA, PITPNM3, CUL7, VGLL4, ESM1, PTK7, CCDC88A, ITGA5, C1GALT1C1, PYURF, PARD6G, TMEM213, SOS1, SYF2, NEK5, ACADSB,
DPP6, EPS8L3, MECP2, BGN, EDARADD, APOD, TMEM115, ZNF449, SAV1, NKX6-1, HYCC1, LOC100520401, CTSO, PKD2, TDRD3, RAP2C, SLIT3, WWC1, CASR, STOX2, CDH22, POGK, RPL22L1, VPS18, SOSTDC1,
DOCK7, MARK4, MIR503, SEC22A, CMPK2, CLN8, GSTA1, FASTKD4, SEPTIN1, TTLL1, GUCY1A1, SLA-DMB, SPHK1, STARD5, LEF1, GDPD2, ADGRB3, ARHGEF26, PEX5, HES7, DTNA, CDIP1, DACH1, CSGALNACT2, DDX54,
CDC40, KLHL18, AGA, MAST4, RCBTB1, XKR6, JAM2, PIANP, PM20D1, SLC44A3, ADGRD1, CDC42BPA, MIOS, CNOT3, BCL2L13, P4HA3, SLC10A2, TAF6L, TAF1B, ZNF511, CORO1A, MPP7, BIN3, TTC23, SGSM3,
TBC1D1, TOP2B, DCP1B, PREB, ZNF711, PRAP1, LOC110259001, RBM26, DFFB, PPP2R5D, VPS72, NOL10, DIAPH3, MRPL22, PLCB1, PRKCZ, MFAP5, KPTN, DUOX1, SNX13, WDR86, TCF21, COMMD1, LOC100522225, SPINK1,
ABTB3, RARA, PPP1R10, EXOSC3, TMEM237, INTS11, KCNG4, NOAZFP, GATA3, MTFP1, HACD4, ABCC10, TP53RK, TOPORS, HADHB, PRRT2, NUAK2, SIDT2, PDCD5, TTC39C, NR4A2, SRM, TPM4, CHST15, TFIP11,
PCED1A, TPK1, NREP, ADPRH, CEP89, MGRN1, GALNS, CNOT10, R3HCC1L, LOC100157018, UCP2, WFDC5, MYEF2, FAM8A1, TIMM29, F1RXJ3_PIG, SH3BGRL, LIF, FAH, AKNA, SORCS1, ANKRD50, VPS13D, FOXE3, ZSWIM8,
MMP24, ORAI2, SOCS4, NCALD, CSKMT, GPC3, ATP6V1C1, EMILIN3, GALNT2, TESPA1, G2E3, LOC100523244, CCPG1, UBE2QL1, NKX1-2, SESN2, RBM22, SERAC1, NUP155, NDUFA10, SLC41A3, GRK5, DAZAP1, PPEF1, DNAAF5,
ERO1A, CKAP2, NDUFB9, UTP18, SLC2A10, RNF44, ZBTB6, NR5A2, OSR1, HERC1, THAP12, UFC1, GAB3, CBX8, TMX4, SORBS3, UBE3A, POPDC3, TEK, MTF1, PCIF1, ZNF770, PGM3, CREB3L4, SMARCA4,
FAM234A, CD79B, GCA, ssc-miR-92a, CECR2, SMYD1, ZMPSTE24, BDKRB2, PPP1R3D, PTCD3, LSMEM2, RIN3, TIGAR, MDC1, ZNF445, TUBGCP3, MAN2C1, SETD1B, PLA2G2D, TCEAL4, SLC35H1, LIN52, CFAP157, SNAPC3, GDAP1L1,
CRYL1, ADGRL1, TRMT13, PLEKHH1, CYB5R1, TUBGCP4, SPG7, PPIL1, BOLA1, FOS, VPS11, HMGCL, SH3GLB2, LOC100156062, RHBDF1, STK33, PLAT, ELL2, DUSP12, I3LND9_PIG, MAGEF1, ZNF24, ZRANB2, RNF135, SCARA5,
SH2D7, PI4KB, TUBB2B, SDSL, POLR1E, WDR7, RERE, TMEM140, BACH2, SDE2, IDO1, C7orf25, CTBP2, KCTD9, SLA, RCL1, ITGA8, C11orf80, MFSD2A, REG3G, FLYWCH1, ATXN2L, ECHS1, MGST2, NRARP,
PDCD4, TMEM184B, KLK1, TAF5L, A0A5G2RBJ3_PIG, PICK1, LOC102165149, TXNRD2, CRNN, CIZ1, RGS6, LRRC32, NT5DC2, RUMY1, SLC45A3, CASZ1, RNF145, LIMK1, P2RY4, MMP7, AP1S2, ABHD14A, ZNF148, MINDY1, SCAPER,
G6PC3, MRPL1, A1CF, FKBP14, SLC10A7, ANKRD34C, KLF12, VPS37A, P3H1, SLC16A6, MIMS2, HERC5, AP4B1, PHF14, UBXN4, TTI1, SLC25A4, GPX7, DMRTB1, TBC1D9, CCDC80, MSI2, OFD1, LMO4-2, KCNJ14,
RAD54L2, DSG1, OGG1, RWDD4, PLPP5, DGUOK, ZFP14, ERBB4, ERGIC3, ssc-miR-365-3p, LOC100157785, NRSN2, PRKG2, RGS2, SH2B1, RUVBL1, ANKRD11, ACKR3, CDC123, DUSP10, SOCS5, SS18, ABRACL, LUC7L, MAP2K5,
AHCTF1, AGPAT5, ALDH1L2, TEAD3, THAP5, DCLK2, CD59, NFKB1, MDM4, TRAF1, CUL4B, EPB41L2, CCDC39, PPP1R3B, BAX, RAB30, SPRTN, NME3, CHD1L, KAZALD1, SLC66A1, EAF2, TOX3, FBXO30, HVCN1,
ADPRM, MEX3A, EIF2AK3, CCDC120, FIGLA, NAB2, AKAP7, MAD2L1, GALNT3, SLC25A20, ZNF26, AP2S1, TBC1D16, SCAF4, TMEM63A, SELENOS, RBM41, FRMD4A, TRUB2, MAN1A1, PCGF5, KLHL14, ARSJ, RNF103, MAP1LC3A,
RPS11, PLCG1, DCAKD, MRPS2, MIR324, PMPCB, EMC2, NLRP7, GNL2, SDC1, CASP10, DAB2IP, ZNF516, USP2, GLE1, GSTZ1, RASAL2, RNGTT, PABPC1L, KIF16B, CLCN1, SPAG9, SIDT1, TNS2, RAD18,
SLC35F5, LHPP, TRIB1, AHCYL1, SYT9, CASP8AP2, XYLT1, UTP25, CDK2AP1, CEP95, LATS1, RARS2, RBKS, PLEKHM2, UBTD1, LOC100515784, MIR935, NOSTRIN, PLAC8, TPPP, TBX19, DHRS9, ADI1, ANKRD6, MORC2,
MRPL47, SLC47A2, PTGIS, COMTD1, MAP4K4, MIR130B, STAM, CREB3, STIP1, MRPL2, RRM2, SNX7, GLS, SEC14L1, PLCH2, SMARCD1, LOC110259265, MGMT, PLPBP, USP45, TSC2, DENND2B, SLC30A1, SUMF2, PRPF4,
PDGFA, CCN5, BICRAL, MAP1LC3B, EDC4, VRK1, MDFI, ACOD1, EN2, SYNJ1, LOC100523076, SENP1, CDKN2AIP, RAB15, DSTYK, PRXL2C, USP5, ELAVL2, YBX2, PPHLN1, CCNQ, NUP62, LOXL1, POLD2, MOCS1,
MYPOP, STING1, LRRC19, C9orf131, PLCL2, LOC100738642, TRIM65, HIVEP2, HAND2, RUFY3, PRDM12, NEURL4, EIF1AD, INO80, CHST11, TMEM102, CENPI, CSK, DHX58, CIB2, IMMP2L, PCBP4, MIR100, FOXN4, EPDR1,
TNK2, MTHFD2, KCNG2, NOC3L, AFG1L, SAMD4B, IGFBP2, SLC66A2, ASCL4, AKT2, A0A5G2RNA6_PIG, CEP41, CITED4, METTL21A, ATP23, CPXM1, DEGS2, CYP4A24, UCK1, MITF, LIG1, USP40, OR10Z1, CD247, RNF123,
DIPK1B, MGAT3, RACGAP1, AIG1, EMC10, RBM18, RALGPS1, NEK1, NUTF2, RBBP5, ZC3HC1, SLC2A12, NAV3, SHTN1, REC8, SNAPC1, THUMPD2, SAP130, UST, TMEM52, CLIP2, PNPLA8, KRT75, TXNRD3, HHIPL1,
TACO1, ADORA2B, CSPG4, RIC1, LOC397380, RITA1, ILF3, ORC1, GPR180, THAP3, ZSWIM5, PAFAH1B3, IL18BP, PIEZO2, PER1, DCTN2, FCER1A, PLEKHM1, RHOJ, GNRHR2, SRGAP2, RUNX1T1, POLH, LSR, KDM6B,
CD93, LOC100153240, KHDRBS3, DGKQ, BRCA1, CAPN3, GOLGB1, MAP2, ITGB4, ASNSD1, VSTM2A, PSMD6, BAK1, FMO5, HYKK, COQ5, GOLGA1, NUP42, ZCCHC17, CHDH, ORAI3, UTF1, IMPDH1, PPP2R5A, NRIP2,
UBE2J2, ING4, UBE2W, BHLHA15, SLC7A9, TP53BP1, TNFRSF19, SLC39A4, GUCY1B1, ALKBH2, IPO11, BTBD17, WASHC1, CSF1, ADPRS, CCDC33, TESK1, CDH16, TNPO3, CNRIP1, DNAJC22, CHPF, ARL2BP, RFX3, PRLR,
CDK13, CHPT1, EXOSC8, ITGB1BP2, SKIL, PHYHIP, TLR5, ZNF687, HIBCH, AVPI1, LRRC8A, ASPN, KLHDC7A, VSX2, GARNL3, ADPGK, KCNIP2, CTRL, B4GALT2, NONO, TGDS, C1orf198, TPPP3, MTHFR, NOVA1,
CCT6A, TM4SF18, AP1G2, ZCCHC14, ARHGAP27, BARD1, NES, POLR1A, PDGFRL, MIR107, SRGAP1, PPME1, E2F5, NCAPH, FNBP1, MREG, PLAU, RNF26, C5orf15, NUDCD1, MSI1, SNX20, MPHOSPH8, HOXA9, TMED5,
OLFML2A, CORO6, BRINP2, TMEM268, HK3, COP1, DNAJB2, KCTD20, FKBP3, NPSR1, RNF152, AP1S1, TUBA8, FAM193A, PRKAG2, I3LQ36_PIG, GZMA-2, DUSP28, SLC52A2, PAQR5, HEXIM1, LOC100158167, GNPTG, CNIH1, CNTLN,
CITED1, HSD17B2, TFB1M, FAM76B, CCDC22, RPS25, PAK3, KLHL32, ITGAV, BLOC1S1, NAA16, UPP1, CSMD1, POLE3, KANK1, RET, NOL6, NEDD9, ATAD2B, ATG2A, KBTBD7, CXCR6, B3GALT2, PREPL, ssc-miR-455-3p,
HMGA2, DOCK9, C14orf119, ARHGEF39, ZRANB1, TLNRD1, ARRDC3, GGT5, RIMKLA, FAM3C, GPR155, TADA2A, CHAD, ENTR1, ADA, PRIM1, NEDD8, ING3, TERF2IP, RNF222, VPS26C, ALS2, MYCT1, CHCHD4, LRIG2,
FAM78A, GLMP, SNUPN, MIR484, CD34, SLC12A9, GBP2, KCNH2, PCNP, LOC100512926, PBXIP1, RGS10, MRPS27, SLC35A2, ID3, IFT172, PTPN4, FBXO5, MIR196A-2, SATB1, HK1, NCOA4, ANKS1A, CHST12, CDC42EP4,
TOR2A, MATN1, REXO1, BRIX1, IFNAR2, PEX6, MIS18BP1, LOC106505000, SOD3, STMN2, TRIM15, LOC100623999, RPUSD1, TRIM68, AGPAT3, DOCK10, BCL9, WBP1, TBCCD1, CD69, AKAP9, GTF2H3, LGR4, LIMS2, PPL,
NELFB, ZNF134, NGB, TIMM22, VPS35L, A0A5G2RGZ8_PIG, CADPS2, PRDM10, SEMA7A, MTFR2, FUT9, GFER, PRADC1, DPY19L3, PRKD2, SIPA1L1, MKKS, UAP1, FES, NSD2, SVOP, TATDN2, POU2AF1, CCR1, MIR184,
RIPK3, EXOSC10, USP43, PPP6R2, PAK6, PLAA, RRS1, RPL27A, RFC1, HRH1, CLMN, HES6, LRP8, THOC6, UBA5, MIR383, FBXO17, SNX2, MTO1, TSPO2, CKAP2L, CRYM, HHIP, ST6GAL2, OSBP2,
CCT8L2, NDUFA6, ITGB3, PLXNB3, TOMM34, MNMIP1, IGSF1, AFG2B, SPCS1, VSTM4, RRP9, SLC22A3, DNAJC13, C2orf88, TCAP, DBF4, MED1, MIR195, PKP4, LOC396787, ZNF280C, ANOS1-2, PARP2, SULT4A1, NOL12,
MT1A, MAP3K21, ZC3H4, SLC20A2, SCIN, DPP4, MLKL, RCOR3, NCF4, DCAF6, GALP, DNAJA3, CDH11, SDC3, HOPX, LRRC45, HECTD3, DKK2, TTC7B, CLN5, ESF1, PTPA, HAS2, BTBD1, CPLX1,
SLC25A37, BCOR, EFHD1, PARD6B, RIPK2, NPHP3, ANKRD60, FGF8, FASTKD2, PKNOX2, DRAM2, TAPT1, C5orf30, ADGRA3, ME2, DIP2C, CCDC107, TCHHL1, XPOT, POMT2, PEX14, DLGAP2, BLTP2, SPATA20, IMP3,
CUTA, ZNF335, DMXL2, GRAMD4, MYH15, CCDC97, BMP7, ACBD5, MYO5A, PLEC, HS3ST3A1, SRP9, ZCCHC2, HDAC6, MIR210, GRHPR, NTNG1, ADAP2, ANKH, LRRC24, DDX56, GPRIN1, TAF3, PHACTR3, EOGT,
GTPBP10, IL17D, EPHA7, MLX, SLC36A1, THOC7, PDCL3, BFAR, NOPCHAP1, EMILIN1, SETDB1, GPATCH1, ZNF541, LRP11, COBLL1, TLR6, SYT12, LOC100515166, SDAD1, JADE3, LIPE, GPR173, PGM2L1, HEXA, WHAMM,
FBXW4, LOC100523079, SSTR1, CRYBB3, BANP, ZBTB16, RNF41, MTPAP, PCDH7, ZNF789, UTP14A, MIR185, RORA, SMURF1, PAF1, HEMK1, NEK9, PLA2G1B, CCNJ, HMOX2, PCSK5, PIGV, OXR1, CBX5, RETNLB,
LRTM2, APOBEC3B, REEP1, VPS16, HSF4, RASSF5, LAMP1, MAST2, SLC3A1, SLTM, LHB-2, HMCES, PRR15, TIFA, SCAF1, LOC110259104, NOP53, UBN1, METTL25B, HCK, IGFBP6, CRLS1, TUFM, PCBD1, FLAD1,
RMDN1, PRRG1, HNMT, RMP64, BMP5, BPHL, ALDH1L1, MTERF1, A0A287B4H3_PIG, LOC100154959, MEOX2, ATP6V0A4, A0A287BGX5_PIG, TAL1, ARF5, TBC1D14, HMGXB3, SEMA6A, CXCL11, ESCO2-2, COL9A2, LOC110258581, NME7, NIM1K, C11orf52,
EAPP, SCN3A, SLC25A34, MPZL3, FUCA2, LOC100524144, PNKP, PSMC2, NSUN2, ITGB5, ASF1A, COL4A6, PHKA1, EBF3, RAMP2, SIRAL2, ASTE1, AP2A1, MYH7B, STK40, REXO5, ZFP92, SEC16B, BCL7B, PCDH15,
TUB, ATG4C, TMEM145, NHLH2, EXOC7, TUFT1, KCNB1, PTGFRN, PDIA5, EXOC5, FOXQ1, CSNK1G2, SPTB, ARHGAP29, UPTI, STK38, BMP6, ACSS3, CRTC2, SRSF10, EXOSC1, GUCY2D, TOR4A, KIF24, LOC100152712,
HIBADH, BICC1, NDOR1, PPP1R8, NOP9, EPHB4, NPTXR, LOC100520042, ADCK5, CROT, EPHA5, LDLRAD2, UBALD1, CDKN3, ATE1, DSE, ALG5, PDCL, TMCC2, HSD11B1, TMTC2, USF2, CSTF3, ST6GALNAC1, RBBP9,
DVL1, TCF23, AURKB, ZNF423, CARD14, RASIP1, MON1A, WNT1, RRN3, PABPN1L, CLCN5, PYGB, MAML2, KIF23, ARHGEF6, HAUS6, SLC16A5, C1orf74, LOC100153340, PIGZ, HS1BP3, PRKCH, MBTPS2, WDR46, ZDHHC2,
NCAM1, MIR95, DOC2A, KLHL33, KDM1A, HJURP, PLCD1, CADM2, ZNF292, GARRE1, HMX3, MYLIP, ABCG8, LRSAM1, DDIT3, SUN2, HOXB6, MTMR3, HIPK3, THUMPD3, CUX1, CHIC1, MASTL, AKR1B1, ZBTB18,
SLITRK5, MTIF2, GABARAPL2, DGKH, FNDC3A, CASS4, ARHGEF10L, GRAP, HCLS1, ROR1, GSDMD, SPICE1, GLMN, ADGRF5, DCTN1, LOC100152878, MCM3, ZMAT5, PSMD14, PLIN3, SMC2, SYNPO2L, AHI1, RAB25, INPP5A,
CASTOR1, PLCL1, ECHDC1, SPOPL, MON2, SETDB2, RAI14, A0A5G2QVQ2_PIG, EMID1, AMELX, THAP11, PRCC, ANKRD46, TAF11, KDM7A, DNHD1, ERMP1, TNFAIP8, ASAH1, ZCCHC24, LOC100521562, NFKBIL1, PEA15, LOC100156766, PRDM15,
PELI2, CEP164, ZER1, TGM3, CCL28, TOMM7, FBP1, JADE2, SIRT7, HOXB2, KDM8, CBX4, XPO5, NRXN2, EIF2AK1, PRUNE1, KAT14, ACOT13, TTLL5, PRKAR2B, ABCA6, PRDX4, LOC100624226, EXTL3, PPP6R3,
EXOC3L4, TMTC1, AIFM1, SENP5, METRNL, KCNN3, SLC5A6, LOC100153925, RPL10L, RHBDF2, NSMCE4A, SGO2, METTL16, PLIN2, ISX, OR51F2, ZNF536, ANGPTL2, SNTB1, CUEDC1, LYVE1, POLG, HPS1, INTS3, SFT2D2,
PRSS23, SMARCD2

Genes annotated directly: confidence 2, Array (2380):
LMBRD2, DEGS1, PHLDA2, ANKRD13A, SLC22A23, KAT6B, HIGD2A, MCU, C9, SRPK1, TAF2, MYL9, NOS2, SKIC2, TET2, OTUD5, TENT5A, XRN1, HIF1AN, VCP, KLHL28, STIM1, EGFR, STX17, POPDC1,
ACTR1A, PPP1R12A, CNPPD1, DNAJC10, RAPGEF1, SLC14A1, ENPP4, LRRC20, EDNRB, KLHDC3, ZDHHC20, DCUN1D3, MICU2, FGFBP1, SNX27, ASS1, PSMB3, ANKRD52, LOC100524855, PPM1A, SNX3, TMEM45A, PNISR, TMED4, RPN1,
SEC24D, ZFAND3, SF3A1, MGP, SNX9, PES1, TMEM63B, KANK4, CD79A, SEC23B, FCGR2B, IREB2, EIF4E, EPRS1, OAS1, ETS1, UBLCP1, PLEKHA6, RAN, PPP1R2, DDR2, NDRG1, SACK1B, METAP2, LYPLA1,
PIGC, PEDS1, ABI3BP, SPRED1, WBP1L, BRD2, FUT8, SERPINE2, AHR, DNAJA2, ARRB2, GCN1, MYO7B, NHSL1, RALGAPA1, PDE9A, LITAF, APOBEC1, SCAMP2, COQ2, CASK, ZNF652, CTSB, RAB3D, RMND5A,
PLPP1, GALNT12, UTRN, NCOA3, PRPF8, ARID2, MGLL, ARRB1, ATP6V1B2, RPP21, NKRF, LBP, SLPI, PNP, CCNG1, TBCD, CA2, COL5A2, MEA1, RBM6, ATF7IP, VPS36, DNAJB11, ZBTB41, TES,
SMARCA2, KMO, IGSF3, TUT4, ZNF384, IDH3B, RBM47, TCF7L2, LIPA, SLC29A1, SLAIN2, RFX7, PRP4K, NCK2, YWHAG, FGD6, FGFR1OP2, APEX1, ARID1A, LAPTM4A, SYTL2, TP53INP2, IGBP1, CLDN7, IKBKE,
CD2AP, KIRREL1, ANKRD12, BACE2, ZNF664, MGA, SMPDL3A, AGR2, DPP7, PFN1, RAD23B, SSB, GPANK1, FKBP10, BMPR2, CYFIP2, PPIE, PEAK1, PHIP, KLF6, GFUS, MYH14, IGF2R, GNAI2, ATF6B,
NUP210, IFI44, ARHGAP35, PSENEN, TRIM8, ATF7, FBRSL1, ATP11C, LMAN1, RPAP2, EIF4A2, MEGF6, CAVIN3, MDM2, SDC4, WARS1, EPAS1, HSD17B4, ZFP36L1, AHNAK2, SLC39A11, MLXIP, DROSHA, CYBB, SERP1,
PCOLCE, IPO5, COX7A2, STAU1, CASP3, CLK2, VEGFA, WWP2, NCOR2, UBR4, CDKN1B, ARPC5, CIDEB, RNF150, GAB1, ATG7, LOC110255360, MYOF, AGT, TRAF3IP2, ARPC3, MVP, CDC26, ELF1, SH3KBP1,
PIGB, ARF6, FAM76A, CRAT, CHMP4A, GNAI3, ARRDC4, FUCA1, TSC1, TPM2, ARHGEF9, ST6GAL1, UBE2L3, CENATAC, OPTN, PRNP, NRBP1, KRT18, ZFAND2B, F1SF13_PIG, SLC10A3, THOC2, H2AC12, IDE, BYSL,
CHCHD2, RBM8A, DESI2, ABHD2, SEC23IP, TRIOBP, BMPR1A, NSDHL, MYBL2, HEPH, SLC16A1, TRA2B, MAGI3, PLEKHF1, CCT8, HSPD1, CCDC43, PTPN12, RUFY2, PPIB, SNX17, ARHGEF17, NABP1, CDS2, PPP2CB,
ROCK2, ADGRG6, EIF4EBP2, SSBP4, TMC5, USP30, FAXC, MSN, POU2F1, MEF2A, MKNK1, USP3, UCHL3, CHRDL1, TYROBP, FOXA1, MX2, SMPDL3B, SF3B3, AGPS, PLTP, NFS1, RNF13, TIPARP, ENO1,
YBX3, POFUT4, PRCP, NPEPPS, FRS2, COL2A1, IL17RA, HUWE1, DPY30, FBXW5, RPS27, CDK19, FBN1, THRAP3, BNIP3, ZDHHC9, USP22, TAGLN2, SBNO1, PANK2, GOT2, HYCC2, HSPE1, LOC100737768, RPL6,
ANAPC16, GLG1, RIOK3, KMT2C, LOC100520273, LRBA, GID8, ATP11B, MACF1, TRAF4, DUOXA2, UGT1A6, UBAP2L, MRPS22, MTMR11, STK17A, MINPP1, CLINT1, ARHGAP42, NLRC5, CCNI, ERCC3, NAXE, F8A1, C1orf210,
CYP51A1, ANKLE2, GSC2, OGA, NAV1, SND1, GZMB, LOC102158679, MTMR2, ICA1L, NUP205, MTSS1, FBLN1, ACP2, NIT1, MYO10, ENOPH1, ST13, FRY, IDH3G, CRYBG1, ZMYND8, BAG1, SPARCL1, SLA-DQB1,
KIFBP, TNKS2, AGPAT2, RAB5A, HIGD1A, ITSN2, MGST3, ATP9B, HNRNPH3, TADA3, BCL2L11, DNAJA1, SRXN1, MANF, SIK3, MTDH, MED12, CNOT11, PTPRK, SLC39A9, PCCB, NAA50, SERPINB9, STRADB, ZBTB44,
CORO2A, RHBDD2, FIP1L1, TXNDC5, KLF13, DXO, ATP6AP2, EXOC4, DCP1A, HNRNPDL, STAT5A, ABCE1, NPC2, MAP2K4, H1-3, TEAD1, TUBB4A, SLA-11, SNX5, ALDH18A1, RHPN2, MCM2, RGS5, BCAS1, STAT1,
SAP18, UVRAG, MGAT4A, SLC35A5, BSCL2, PGRMC2, STX16-NPEPL1, ENDOD1, RAD21, SRSF4, CYLD, ssc-miR-199b-5p, DPYSL2, SMARCA5, ERAL1, TRAM1, BCR, MMUT, LOC102164863, RPLP1, B4GAT1, CNTF, UQCC2, ARL6IP1, SEPTIN7,
FBXL5, TENT5C, GLUD1, RAB7A, TBC1D5, MBD2, ZMYM2, CD84, PGD, ATF6, GGN, ACTR3, CMAH, JMJD1C, NGEF, ATP6V1E1, RAE1, ABCC3, IL6ST, SLC9A1, COPA, CEBPZ, DCTPP1, CHGA, ATP6V0E1,
SLC25A29, PSMD7, CPEB2, NPTN, H2AZ1, ADGRG1, LOC100153468, UBAP2, C6orf89, ANPEP, SARAF, WIPF1, KLHL24, ZBTB11, SETD7, SEC24B, SP3, CHMP5, WHR1, UBE2J1, TEX261, SPTLC2, SERINC1, DCAF7, NUP50,
ASCC3, UBN2, SPINT1, SIGIRR, ELF3, DTNB, A0A5G2R0P8_PIG, ANXA5, SARS1, LAMTOR3, SH3BGRL2, TRPA1, STIL, LOC100518170, MXI1, SMNDC1, MICAL3, PDCD11, IQGAP1, DYNLT1, ZBTB7A, BAIAP2L2, RAB14, ZHX1, RPS6KA3,
POLR2A, FGD4, INO80D, SLC39A7, TM9SF3, TOR3A, NIBAN2, CNOT1, DLG1, ZDHHC16, RABEP1, MAVS, DISP1, ATG5, DHX32, THBS1, ACO2, TMEM170A, ITGB2, DES, SPRY1, LYZL6, CNIH4, AFTPH, ATP5PO,
PPP4R3B, RING1, NTAN1, H3-3A, DYNC1LI2, ANXA4, MYO1E, LOC100517166, GSTO1, GAK, CERS5, PRKAG1, RRBP1, CSTF2T, CACHD1, FZD4, ERP29, FOXJ3, PDLIM5, NOP58, EGLN1, XPO6, CLCA4, PAPSS2, MRPS26,
USP15, PSMF1, SPTAN1, ITGA6, OR13G1, TSPYL2, EMP2, VDR, RRAS, SEC61A1, TMEM248, NARS1, DNASE1L1, FUS, QKI, EIF3H, NXF1, RHOA, TNFRSF11A, HYOU1, RNASET2, SRSF3, GRIA3, COL5A1, PCNA,
CCNY, EIF5A, SCYL2, RUNX3, PDCD1LG2, SET, TAP1, SYNPO2, I3LFU3_PIG, FMNL2, TSC22D1, NID1, TRAPPC9, CDC73, NUP214, MSMO1, EXOC2, ANKRD9, HADHA, WDHD1, SCARB1, MSL3, USP25, AHNAK, GMFB,
MAPK6, HACD2, CUL1, ZBTB22, SPRY2, BZW1, KTN1, MRPL39, HOOK3, GJA1, CPD, ODF2, SLC9A3, NELFCD, SLC44A1, ARPC1B, MAB21L3, SLC9A2, SRSF2, SLC6A14, BIN1, TIMP3, CPSF6, GPBP1, SPATS2,
RC3H2, MRPS21, BAG5, PTPN11, VTI1A, SLC30A9, TMEM236, NUDT4, MAGT1, SLC6A8, ALG10, MRM1, C5orf51, VHL, RBL2, TXN, GNG10, PPP3CB, PGAM1, EMG1, GPX4, CHI3L1, COPG1, RUBCN, RPL10A,
SMIM11, ECE1, IRF9, PLEKHA3, FZD5, EPS8, SPPL2A, NR2C2, FLRT3, AGPAT1, LSM1, CDCP1, KYNU, CCT7, ZFHX3, CCL19, CD8A, TMEM33, KIF2A, NCEH1, SLC22A17, RYBP, VIL1, TM9SF2, TPI1,
C3, NCKAP1, EPB41, CDK4, TMEM144, H2AW, P4HA1, ZNF644, ZC3HAV1, NEDD4L, DPT, PHRF1, ACADS, KCMF1, PRRT3, PIGN, EPC1, PAFAH1B1, MRPL49, CYP3A22, UBP1, EFTUD2, NCOA2, PA2G4, ACTC1,
PRDM2, NKTR, DDX60, SLC4A7, SRRM2, C4A, UGGT1, AHCY, SAP30L, FAR1, ATP13A3, SRSF1, NCSTN, ZDHHC6, MINK1, UQCRC2, CES3, EEF1B2, GRB2, ABCB9, ATP2C1, TPD52, TIMP2, VPS4B, HSPH1,
MIR326, CNNM2, CUL3, IRF1, COX17, MEAF6, PREX1, TMOD3, S100A11, ECM1, ESRP1, PRKD3, CHMP4C, SPCS2, TIMP1, NSD3, F1S4M2_PIG, CAPN5, FAM53B, DENND2D, ZNF217, ZYX, PGAP1, ARG2, LAMC1,
CAPZB, SMARCB1, POLR2G, CALCOCO2, SLC7A7, ANO6, RAP1GAP2, DGCR8, ITPR2, ABI1, TFG, PPIA, CERS2, PPIF, ACTR10, TMEM141, NRP1, ELOVL1, PTPN13, VAMP3, RNF11, NDUFA9, WSB1, ERC1, DNAJC8,
IFRD1, SORT1, FUBP1, KARS1, NOL4L, TSPAN3, EXOC1, CPNE3, SMU1, LMO7, ZEB2, ASIC1, ZC3H7A, C2, LOC100515348, DAAM2, TFRC, IGF1R, PPP1CC, TRIM25, COPS3, TOM1L1, ITGA2, TTBK1, PSMA4,
GPAT4, DDR1, COX5A, SYPL1, FCF1, NR4A3, PSMC1, EYA3, RPRD2, CXCL16, CTTNBP2NL, SEM1, CYP2A19, SKP2, NMT1, MACC1, ATP9A, UBE2Q1, ATP8B1, USP9X, RCAN1, POLR2B, VPS28, STRN, PGM2,
CSTF1, SIAE, OSTM1, EFCAB14, KIT, CCDC71L, DHRS3, COG6, ACOT7, CEACAM18, RPS9, MID1, DENND1B, VSIG4, PDIA4, PSME3, B3GALT5, EEF1D, KAT6A, MEF2D, ssc-miR-150, RPL7, PKIG, ACSS1, LOC102159861,
PSMD11, RAPH1, CALU, TNS3, NFIB, LAMA4, FCER1G, CA12, TMEM165, KIF1B, MYO1A, KALRN, GHITM, ARHGAP32, ARL6IP5, SEMA4G, NDUFV2, LOC100512195, SHISA5, IVD, MANBAL, ZKSCAN1, CD37, FBXO28, NISCH,
PIGT, COL3A1, NDUFV3, INSIG1, LOC100512873, LPAR1, LOC100155572, APH1A, SRC, EDEM3, FGFR2, HNRNPD, TFF3, IARS1, FYN, EIF5, TNFAIP3, ROCK1, SLC25A3, SLC25A24, HMGCS1, AURKA, TRANK1, MGAM2, STAT5B,
LIMD1, A0A287ATV8_PIG, UCHL5, PPIL3, MIEN1, DGCR2, GYS1, POLR2F, PRRX2, TMUB1, SDC2, CPNE1, AP1G1, RAB1A, RAB27A, PGP, LNX2, SGSH, PIP4K2A, KREMEN1, HMGCS2, NOM1, GABBR1, EZR, HMGB1,
NDUFA12, PRKCI, MAP4K3, UBE2Z, RARRES2, ECHDC2, MAPK8, LOC100626318, ARFGAP3, CBL, ZBTB43, YEATS2, EBF1, PSEN1, VDAC2, ASH1L, I3LBH4_PIG, ANXA6, SCLY, HPGD, SVIL, SRSF11, SORL1, BDP1, NDUFS2,
BRAF, ACSL4, KIDINS220, GSK3B, KIAA1671, MMP2, CNNM4, NAGK, STK17B, R3HDM2, ELOA, PSMD8, YIPF1, SH2B3, RAB2A, ADGRG7, RB1CC1, LRATD2, PTTG1IP, THRA, SRP72, SLC37A4, NPC1, CNOT8, RAB9A,
FA2H, CHIC2, SERPINB2, TRAPPC8, TRRAP, DEK, GPR107, COX4I1, PRKCA, PPP2R2A, ITPK1, EIF3K, CTSC, SRRT, IDS, A0A287B6B5_PIG, IGF1, CD68, SCD5, DDX17, A0A5G2QBT0_PIG, NT5C, TACC1, ZDHHC3, RCC2,
ssc-miR-30a-5p, SGK1, NCOA6, SRF, PTDSS1, IFNGR1, CNOT9, XK, ORMDL2, EMC4, ID2, WIPF2, ARSA, EIF1, MET, PPT1, AMZ2, ZBTB20, COL1A2, DYNLL1, PHF11, PLXNA1, SCARB2, VCAN, PYGL,
HSP90AA1, RHOU, ARHGEF2, FHIP2A, TNKS, NACA, GOLM2, ESD, ACOX1, BCKDK, RAB40B, PPARD, GPCPD1, COQ4, CDS1, PIAS1, STX7, TRAM2, PUM1, RPL14, CLDN4, MANEA, ATXN1, RC3H1, SLCO3A1,
F1RW79_PIG, PDIA6, SRPX, NEO1, ELF4, IST1, SEMA5A, RBM39, PICALM, COMT, CDC45, GP1BB, ANG, SPRED2, MMADHC, TRAK2, CDKN2B, BIRC6, TUBG2, CAMK2G, CEBPG, AKAP11, PLS3, ACP5, GLIPR1,
SDF4, ZNF207, EEFSEC, RPS18, LOC100623255, PSMD1, SETD2, MBOAT2, CD4, CFH, ARNT, GOLGA7, RETREG3, PITPNA, FNBP1L, STT3A, ZMYND11, ST14, SPAST, NICN1, SERPINH1, EGLN3, UBE4B, USP24, ANTXR2,
FGD3, PRPF40A, SLMAP, CIAO2B, YIPF3, IRF3, ULK1, GATA6, CLCN3, PTPRA, PHF20L1, PERP, KCNN4, CREBBP, NAA60, TRAK1, SERPINF1, ITGA1, CACUL1, ARL8B, BBX, LENG8, PXK, CFI, BCAT2,
CHUK, SETBP1, CDYL, RACK1, SUMO2, HYAL1, CBFA2T2, GPM6B, CNOT7, PLPP3, ST6GALNAC6, FBXO33, ERH, CETN2, GALNT7, GOSR1, TWF1, NTN1, GNAI1, SP1, SSH1, CCNL2, ELMO2, PDE8A, RTCB,
SMTN, EPHB2, SUPT4H1, SETX, DLGAP4, TAF1, SMPD4, FBP2, PABPC1, KLHL9, MED13, CSF2RB, USP4, CAPZA1, CHMP2A, ACLY, CTSZ, PPP3CA, CLTC, STYK1, TMEM70, DTD1, NDUFB2, ATP5MF, CRKL,
SNRK, MST1R, SGPP2, AP2M1, GSK3A, CDC27, PDCD6IP, PAPOLA, HECTD2, SZRD1, ACY1, LAPTM4B, SNRNP200, PRKAR1A, CCT2, MFSD6, PDE3A, GLO1, PCBP1, RER1, REV3L, DCN, AGER, COPG2, CD3D,
SEL1L3, PPA1, BTBD3, PLEKHA1, MAX, MYD88, ZFP36L2, YAP1, ANAPC13, RPL24, WDR82, MRPL53, UBALD2, ATRAID, PSME2, STAU2, MED6, ECE2, CLEC2D, ITGB1, FRK, PARP4, LAMA2-2, F1S0K0_PIG, IRF2,
AIF1, DKC1, TRAPPC6B, BCAS3, FGL2, AGPAT4, EXT1, TRARG1, LGALS8, EIF1AY, TKT, JPT2, MORF4L1, MIR370, AMT, SAR1A, ADAM9, CMIP, PTEN, EIF4A3, SLC3A2, ARVCF, MAN1A2, MROH1, SEC31A,
KDM6A, NUP85, RIGI, ANAPC1, HERC2, MRTFB, TBL1XR1, ACVR1B, RAB11A, KPNB1, TOMM22, VAX1, GRAMD1C, BPNT2, ST3GAL3, CAMK2D, PSMB1, ARMH3, ZNRF2, LXN, SYNCRIP, SRSF6, SLC38A9, DPM1, INHA,
CCNH, PXMP4, FOXO1, SLC30A7, TMPRSS2, C12orf4, ASCC2, EIF4E3, MICAL2, MIR181A-1, DIMT1, ECH1, PTPRC, GPBP1L1, TAF4, TMEM214, ATP8A1, F1RXG7_PIG, RAB3B, CYBRD1, COPB2, CD48, MAPRE2, CAB39, UBA1,
CTDSPL, RPS8, NFE2L1, PRSS36, LOC100152428, ADH5, ADCY9, PIP5K1A, LDLRAP1, MAPRE1, RALBP1, MDH1, UGCG, RNF38, HBB, WNK1, ATG2B, CXADR, SLC9A8, ATXN2, ssc-miR-202-5p, NCBP2, ABHD16A, IARS2, VEZT,
SUCLG2, TP53INP1, ARFGEF3, BAZ1A, FNDC3B, RFK, EXOSC7, EIF2A, BTG1, ATP5MK, NIFK, SELENBP1, BLNK, STX5, ZFYVE21, JTB, EIF4EBP1, DHDDS, SPI1, ANKRD40, COL6A2, SLC30A6, SLK, BNIP3L, MED14,
KIF13B, DDX6, RSAD2, TTC13, WASHC5, C1GALT1, GATAD2B, STK24, KLF3, PDHA1, EMP3, DERL1, TLR8, PBX2, PLSCR4, GLIS3, LGALSL, JUP, PLXNC1, DUSP16, SLC50A1, RABIF, IL13RA1, CTDNEP1, ABHD12,
TOP1, CCNB1, LIN7C, GDI2, YWHAH, TAX1BP1, MATN4, MED13L, SNAP23, TET1, PAFAH1B2, POSTN, CMTM6, CHD8, GBA2, PPARGC1A, HDGF, PCSK7, CCAR1, UBXN1, PLEKHB2, CTSA, DIABLO, FBXO21, PARP14,
SUCLG1, PDE4D, FARSB, CFTR, AREL1, RPL34, AFDN, SLC33A2, HMBOX1, LOC102165761, RALB, CLPX, SOX9, FOXN3, PPCS, TXNDC15, CNOT2, FOXN2, TNRC6A, EFR3A, UFL1, CTSS, AKAP13, SELENOP, MMP1,
GLYCTK, MIR574, AIMP1, PSPC1, NT5DC1, LYST, LRP10, IDH3A, NQO1, SFRP1, UQCRC1, DCTN4, CCDC50, PDE5A, FUNDC2, GBA1, PLD3, GTF2A2, AMD1, RALGAPB, LPGAT1, FH, KCTD5, KRTCAP2, ABHD17C,
WASF2, HELZ, FAM120A, FBXO8, DIAPH2, DENND5A, PHYH, CIB1, MTMR1, ENTPD1, BABAM1, XBP1, VPS39, ADAM19, MORF4L2, F1SDC8_PIG, CEBPD, ADGRE5, SH3PXD2B, ITPA, FAM135A, A0A287BDP1_PIG, GANAB, DYNLL2, A0A286ZS34_PIG,
HS6ST1, FURIN, MADCAM1, TM9SF4, CYC1, C15orf48, KLF7, HDAC7, COPS4, TMEM45B, CHMP4B, DSP, DNAJC3, DDAH1, PIK3AP1, RAB27B, ASXL2, NCL, TMEM176A, IGFBP7, COX6B1, UBE2A, NUCKS1, PPT2, LYN,
GPR15LG, TSPAN14, MOB1B, RFC2, TAB2, SRSF7, MED28, PCMTD1, VEZF1, LAMTOR5, ALG3, TCF4, JPT1, NHERF2, EI24, PDSS1, JAZF1, ETFA, TWSG1, PITPNB, BAZ1B, ARL6IP6, SLC25A11, CTDSP2, HCCS,
CABIN1, SEC11A, EDF1, NDUFB8, WBP11, ITPR3, RAB31, TOX4, SMAD4, ATP5PB, PTPN1, NBR1, CLSTN1, NIBAN1, GREM1, SERPINE1, SLCO2A1, MAP3K2, TPCN1, RDH11, RDX, CYTH4, RPL12, RPE, IRAK3,
FAM13A, PABPN1, PSMB6, SPTLC1, ANKFY1, PFKP, PSMB9, SLC60A1, TCP1, HPSE, INTS12, EIF6, CDK9, ARFGEF2, CHD2, DLST, IKZF2, TMEM176B, KDM2A, GNA12, RNF181, IL1A, FBXW11, SELENOF, MAGED1,
TM7SF3, M6PR, TEP1, PAK1, DICER1, UBE2H, HSD17B8, CCDC25, ALDH9A1, ATP6V0A2, LRRC47, EIF3L, ARHGEF12, IL2RG, SOD2, PRDM1, TPM1, C6, TMBIM1, WDR55, EPB41L1, AKTIP, NBN, HNRNPAB, ATP6V1A,
OTULINL, PLEKHA8, ATRX, SLC2A3, ATXN3, TMCC3, UBE2K, DOCK8, FYCO1, STAT2, TYMS, GALK2, EIF3A, EHF, SLC25A44, TMEM98, HACE1, PUM2, ABCG2A, NOX1, SYAP1, SUSD6, AUP1, SRSF9, CCT4,
STXBP3, HM13, PRUNE2, SEC23A, CHPF2, A0A5G2QCF0_PIG, LAMB1, GRK3, CSDE1, SEC24C, KCNMA1, ANP32A, HSD17B12, C5orf24, YWHAQ, DAD1, SH3BP2, KLF4, ATF4, TC2N, CTRC, PRRC2A, PLPP2, LOC110257159, IKZF3,
IRAG1, HOXA10, CCL5, CLDN3, LDHB, FAM174B, ATP1B3, FBXO11, WDR13, CDC42EP3, PDK3, RBBP7, RNF10, PDPK1, MAPK1IP1L, GMDS, HNRNPK, AUH, WSB2, FAM20B, FBXL20, NPPC, GOLIM4, ECI2, SERTAD2,
FCGBP, RHOH, ABCF3, LRCH1, IRAK4, GNG2, NDFIP2, CSF3R, RBL1, GTF2I, RAB6A, MAP3K1, CHURC1, MMP15, VSIR, OSTC, ANKRD22, RCOR1, SC5D, MTCL2, UQCRFS1, ETHE1, CCNK, CDC42SE1, ARHGAP17,
HACD3, NIPSNAP3A, SNRPA, VIPR1, SCFD2, CYB5B, SYNGAP1, CORO1C, PIK3C3, NF1, TRIM9, PPIG, GLCCI1, PKN2, CYTH1, SLC38A2, PPP1R15B, COL18A1, ZBTB38, EMSY, ARL15, IL4R, ROMO1, PCYOX1, BHLHE40,
DUSP5, CMBL, HADH, DUSP18, TCEANC, TAF9B, NAA25, PRMT5, CD55, APMAP, ATAD1, SCAMP3, GPA33, TNC, ZNF706, MYO6, ATF2, RPL13A, MAP3K7, AKIRIN1, LCP1, MEX3C, RNPS1, VAMP7, GOLM1,
PIK3C2B, DENND1A, BAIAP2L1, ANKRD44, CDC5L, ARHGAP5, NRM, TBX3, CLPTM1, RBCK1, GHSR, SOD1, CXCL12, GOLPH3L, LDB1, GZMA, NCOA1, DR1, MRPL17, REXO2, CCDC6, ACAA2, CERS6, YPEL5, ATP5MC3,
ETS2, SRPRB, HNF4A, TMEM254, ACP1, XIAP, TRADD, CARMIL1, MBNL2, SLIRP, TJP1, GORASP2, NCK1, DPAGT1, DNAJC1, ACTR1B, FDFT1, AQP8, KCNMB1, ST6GALNAC4, PUS1, PARL, DEDD, PPP1R15A, ENTPD6,
REEP3, PRKAA1, RPSA, CST3, KDM5C, FBXL19, LMNA, SKA2, LY6G5B, MKRN1, MLLT10, SOS2, CPEB4, NRAS, DPP9, KCNK1, RPS5, PPM1B, MTCH1, ACSS2, A0A5G2QSM7_PIG, ILK, TLK1, LOC100514909, PARP12,
ERGIC1, ATF3, PFN2, HECTD1, DYRK1A, QDPR, DAAM1, MSRB3, FAM102A, GNB2, CCT3, IVNS1ABP, TSPYL1, MBNL3, MCL1, XPO7, ELOB, ZNF800, DLAT, NCBP1, ANKRD10, ITGA10, MLF2, FARP1, RRAGA,
CHMP2B, CFB, TIAL1, TSTD1, AIFM2, ERG, RANBP1, SYNJ2BP, AP2B1, F1RHI4_PIG, CHCHD3, KHDC4, TCF25, PDXK, CNN3, ZMAT2, SLC40A1, ALG11, TRA2A, TPR, ITGA3, PARG, ERBB3, RPS7, ACADVL,
SSR3, BCLAF1, ERLIN2, ABLIM1, SHOC2, UNC5B, SCPEP1, GLRX5, GK, MPZL1, TAOK1, TAOK3, IGFBP4, CD53, WTAP, PFKFB3, TOP2A, MX1, LCLAT1, UQCR10, ADGRL2, PEPD, KMT2A, NIPBL, DCAF1,
EPCAM, DHX15, KDELR3, CPSF3, TMX1, EPS15, POLDIP3, IMMT, SLC1A5, SSTR5, RANGAP1, CALD1, MCCC2, ADAM10, PIGU, SRD5A1, SERPINB1, FADS6, PDGFRA, PIGR, C1QA, B3GALNT2, SCD, PPIL2, SLC49A4,
FYRD1, SLC25A1, AGO1, NT5C2, STT3B, GLIS2, RMI2, LIX1L, RPL32, CDK16, F1RNZ2_PIG, GLTP, FMOD, AP1B1, LOC100522887, NME1, MYADM, C5, SUZ12, HNRNPA2B1, SSH3, OXSR1, ZFP64, ABHD13, SLA-6,
ABCB7, LOC100152536, PI4K2A, TPST1, B4GALNT2, OBSL1, NSF, BAZ2A, FMR1, EFNB2, DBNDD2, IFI30, ATG3, PIGA, LRPPRC, NIPAL1, BRD4, PARP16, PRIMA1, EIF4G1, UBE2N, COPZ1, PARVA, ZC3H14, PLK1,
SLC30A10, ANKIB1, RTF1, PRELID3B, DAB2, PRKAB2, RNF146, PIK3C2A, EXOSC9, MIER3, FAF1, CAND1, LRPAP1, PAN3, INPP4A, ATAT1, COPS5, CITED2, BTBD7, CPPED1, RCSD1, STAG2, LOC100739719, BCL9L, S100A6,
EP300, IRAK1, STAM2, NAA10, EIF4A1, DLG5, TXNDC11, FEM1B, CNGB1, NAA15, DUSP1, EML4, DENND4C, LARP4, ENTPD4, GUCA2B, RBM15, TLR4, GM2A, RHOB, EIF3I, CD2, SH3D19, MIF4GD, CD9,
GOSR2, RETSAT, PDZD8, RGPD4, TRAPPC4, CD63, ISG15, QRICH1, H2AC21, BAZ2B, SECISBP2L, VPS26A, LUZP1, NR1I2, POF1B, MIF, MMP13, CES1, CUEDC2, PLCB4, XPNPEP1, WDTC1, ABR, ANTXR1, ZBTB7C,
UBE4A, SORBS2, CKB, DTX3L, OGDH, CLUH, WFDC2, RANBP9, GALNT1, PANK3, LRCH4, MRPS10, CD109, BPNT1, GOLGA4, COQ6, LOC100736566, PCK1, ARPC1A, TBXAS1, LPIN3, ASB1, SREBF2, TSLIG3A, PRR14L,
CCT5, TMEM131, CYGB, PPP6C, SLC39A14, PDE6D, SCNN1A, LOC100515554, EHD1, USO1, LOC100513868, LRRC1, MECOM, SZT2, SH3GLB1, AGFG1, SEC63, GSPT1, USF1, ZBTB17, LOC110257935, SPATS2L, CSTB, TSPAN7, PEMT,
HMGN4, AFF4, PCYT1A, COX7A2L, TRPC4AP, PLA2G7, HSPB6, HIRA, FOXO3, SEC11C, PARM1, GLYR1, PRORP, FXR1, MKLN1, HGSNAT, MADD, POC1B, VMP1, ssc-miR-181d-5p, GIT2, GFPT1, RXRB, DCTN5, IBTK,
SMG7, PTGES2, NOTCH2, NDUFB6, LONP2, TET3, MTARC2, PCLAF, CREBRF, DNMBP, SMC3, FXYD6, ATP5F1E, C7, LTA4H, GRN, KANSL1, C1QTNF6, CKM, SERTAD3, PGM5, ACTN1, ECPAS, MAPK14, TRIM40,
FRMD6, PFKL, STOM, TM4SF20, POLR2C, DDX3X, TARBP1, CDK18, DOCK5, LRP6, PRTFDC1, DYRK2, TLR2, SURF4, AIDA, RYK, RPS6KA1, ABCB8, LPP, CCDC186, USF3, K7GNK3_PIG, PREP, ELP3, CCNT2,
GPD2, REPS1, GALE, TMIGD1, RND3, GBF1, ADD1, KAT7, LRRIQ4, PPP2R1A, PEX19, BMP4, PGAP6, TSN, ADIPOR2, PLEK2, PSME1, TIMM50, BTAF1, MCOLN2, HIP1, ATP6V0C, DUSP11, CREG1, ERGIC2,
UGP2, RALY, CENPM, SPINT2, ELOVL5, PSAP, NR2F2, XPO1, DOCK1, CDKN1A, NBEAL2, PIM1, ARPC5L, GLUL, LRRC28, OXA1L, PCSK6, C1QC, CEP85, WAC, SGPL1, HNRNPC, GLT8D1, UBL5, ZZEF1,
CNDP2, MARVELD3, CILK1, RNF149, PPP4R3A, SERINC3, ZMYM3, NBEAL1, EPHX1, HNRNPUL1, TMBIM4, TLE4, ATN1, SNU13, MARF1, CCSER2, ACO1, N4BP1, RSC1A1, BRK1, BRI3BP, ENTPD7, BUB3, RBBP6, RSPRY1,
CD86, AP3M1, VCAM1, H2AC20, LIMS1, ZAR1, CYTH2, ARPC4, USP34, HSD11B2, VPS35, OGT, PRR13, U2SURP, ZC3H13, S100G, EWSR1, NUDT7, VPS29, LOC100513889, PPP2R1B, SUPT20H, PRELP, YBX1, NHERF1,
AMOTL1, ENTPD5, CDH17, PPP4R2, FERMT2, PSMC5, PLP2, LARP4B, LANCL2, IFIT5, SLC12A6, SEC62, COPS2, ATRN, ADNP, VKORC1, TDP2, SERBP1, PARP3, CHMP3, DHX16, LOC100515534, TXN2, KRAS, GALNT10,
FOXK2, KIF5B, LOC100127131, TPX2, NELFE, ILRUN, IGF2BP3, PNRC1, NDUFAB1, PRKCE, CLIC4, CLDND1, HEPACAM2, GCNT3, C1orf21, AASDH, CNOT6L, SETD3, A0A5G2QKX6_PIG, MIR1343, NDUFS4, CLRN3, NUFIP2, OAS2, SMAP2,
CAPN15, PI4KA, NFKBIZ, CBX3, C16orf72, ARAF, PEX1, ANXA7, RTL6, USP32, CELF2, CDK6, CSNK2A2, MUC4, THSD4, SLC37A1, SOCS3, SLC35A3, SF3A3, NAAA, CREB3L2, PIK3R1, TMEM47, SFT2D1, LOC100624648,
CFLAR, ASB6, COX5B, CLOCK, C1QL4

Genes annotated directly: confidence 3, Array (257):
ISG12(A), TMEM54, LUM, GAPDH, LGMN, ANKRD17, RPS3, PRKAR2A, LOC100621389-5, ERP44, PKM, LOC100519675, HSP90AB1, ATP1A1, OLA1, MAPK1, RPS6, ND4, OLFM4, MYO1D, RPL8, TSC22D3, PLS1, ITM2C, ACTG2,
CLCA1, CAV1, ATP5F1A, YWHAZ, UGDH, ND3, ARF1, RPL4, TMED2, PDIA3, RNF4, CFL1, FLNB, HNRNPL, VCL, CD164, GNA13, COL6A3, CDC42, TUBA4A, MIR328, NFE2L2, ND1, LGALS9, PI3,
LIMA1, ATP5F1B, MAOA, FTL, LARP1, C1QB, LOC100158121-2, COX3, ATP10B, IDH2, TRIP12, VAPB, UBD, SDCBP, GNAS, ACTA2, CD47, LOC100154071, F11R, COL6A1, CKMT1A, TMED10, TXNIP, HDAC1, TMBIM6,
KRT8, FABP1, PPARG, FHL1, TAGLN, ACTR2, EIF4G3, LOC100624650, TNFRSF1B, GABARAP, SON, ARCN1, SLC4A4, A2M, TSPAN1, ACTN4, USP7, ACTB, PCBP2, SDHA, PRRC2C, SPARC, APLP2, AOC1, REG4,
MYL12A, ND5, EIF4H, CDIPT, SQOR, CALM1, B4GALT5, FCN2, PGK1, MYH11, MDH2, BAG6, CSNK2A1, VDAC3, B4GALT1, ETV6, ND4L, LGALS4, HNRNPA1, FKBP1A, SDHB, LOC100524999, PRDX1, FAM3B, TMEM59,
SAT1, SRGN, ATP2A3, ATP5MC2, PPP1CB, IGF2, KLF5, HSP90B1, RPS4X, SLC44A4, SLA-DQA, ssc-miR-10a-5p, ANXA2, GPX2, COX6A1, DDOST, UBA3, JCHAIN, FRYL, MLEC, HIF1A, RPL19, RPL5, TGFBR2, COX2,
SLC26A3, KMT2E, CHP1, JAK1, ACTG1, PAK2, MUC2, COX1, BPI, CAPN2, ND2, TMSB10, HTRA1, BCL7C, ADD3, SF3B1, IGFBP5, HIPK1, YWHAB, EPB41L4B, TXNRD1, RBMX, FLOT1, FN1, ADAMDEC1,
SPINK4, RPS12, EEF1A1, ATP8, GPI, SQLE, DUOX2, SRPRA, ATP5IF1, PSMB4, ATP5MC1, HSPA8, ATP6, NFAT5, PLOD2, NUDT3, PTP4A1, TMSB4X, TUBB, BSG, RTN3, FCGRT, F1STV2_PIG, HLA-DRA, SLA-DRB1,
CCND2, TMEM9B, SEL1L, CA1, SLA-2, LOC100737113, HNRNPF, PTMA, ATP1B1, SLC25A5, DSG2, LGALS3, LAMP2, UBB, RPS24, VIM, TLR3, SRI, DAZAP2, RAB10, GSR, ITM2B, DDX39B, STAT3, A0A286ZUD7_PIG,
APP, SLA-DMA, KRT20, SLC31A1, HSPA5, SSR2, ssc-miR-499-5p, CMPK1, MBNL1, PTBP3, LYZ, ATG4A, MXD1, LPCAT3, PNRC2, MUC13, ATP2B1, GET4, CYTB, AKR1A1, ARPC2, CTNNB1, RPL36AL, DYNLRB1, ANXA11,
CAP1, G3BP1, AHCYL2, CTSH, MAL2, B2M, JOSD1

Term: cecum
The first part of the large intestine, forming a dilated pouch into which open the ileum, colon, and appendix vermiformis.
Identifier: BTO:0000166
Parent terms: part of large intestine; part of ileocecum
